MP_ABNORMAL_ADIPOSE_TISSUE_DISTRIBUTION
Mus musculus, MSigDB 2026.2.Mm, Mammalian Phenotype Ontology

alterations in the normal placement of body fat

Exact source: MP:0000013

Members (16):
- Atm (ataxia telangiectasia mutated)
- Ces2a (carboxylesterase 2A)
- Col1a1 (collagen, type I, alpha 1)
- Flt4 (FMS-like tyrosine kinase 4)
- Fstl3 (follistatin-like 3)
- Leprot (leptin receptor overlapping transcript)
- Neil1 (nei endonuclease VIII-like 1 (E. coli))
- Npr3 (natriuretic peptide receptor 3)
- Ppa1 (pyrophosphatase (inorganic) 1)
- Pparg (peroxisome proliferator activated receptor gamma)
- Pyy (peptide YY)
- Scg5 (secretogranin V)
- Slc32a1 (solute carrier family 32 (GABA vesicular transporter), member 1)
- Smtn (smoothelin)
- Terc (telomerase RNA component)
- Tgfa (transforming growth factor alpha)
